GO term: post-embryonic genitalia morphogenesis
Species: Caenorhabditis elegans
Database: Gene Ontology annotations
Description: The process, occurring after embryonic development, by which the anatomical structures of the genitalia are generated and organized.
Identifier: GO:0035126
Parent terms: is a genitalia morphogenesis
Aspect: biological process
Evidence codes: IEA electronic annotation

Genes annotated directly (1):
- hum-5 (Unconventional myosin-Id): involved in, IEA
